Platelet glycoprotein VI (GP6)
Therapeutic Target Database, clinical trial target

Gene: GP6
Synonyms: Glycoprotein 6; GPVI
Function: Collagen receptor involved in collagen-induced platelet adhesion and activation. Plays a key role in platelet procoagulant activity and subsequent thrombin and fibrin formation. This procoagulant function may contribute to arterial and venous thrombus formation. The signaling pathway involves the FcR gamma-chain, the Src kinases (likely FYN or LYN) and SYK, the adapter protein LAT and leads to the activation of PLCG2.

Drugs by highest clinical status
Phase 2: Revacept (inhibitor)
Phase 1/2: ACT017
